Cell type: M1 macrophage, Esophagus
Species: Homo sapiens
Database: CellMarker 2.0
Cell Ontology: CL:0000863
Papers: Prognostic value of macrophage polarization markers in epithelial neoplasms and melanoma. A systematic review and meta-analysis. Modern pathology : an official journal of the United States and Canadian Academy 2020 (PMID 32291396)
Tissue: Esophagus
Condition: normal

Marker genes (2):
- CD40 (CD40 molecule): experiment (PMID 32291396)
- NOS2 (nitric oxide synthase 2): experiment (PMID 32291396)
